# histone serotonyltransferase activity

Organism: Macaca mulatta
Source: Gene Ontology annotations
Aspect: molecular function
Evidence codes: IEA electronic annotation

Catalysis of the reaction: L-glutaminyl-[histone] + serotonin = 5-serotonyl-L-glutamyl-[histone] + NH4+.

Genes annotated directly (1):
- TGM2 (transglutaminase 2): enables, IEA

Identifier: GO:0120295
Parent terms: is a peptide serotonyltransferase activity; is a histone modifying activity
